GO term: neutrophil-mediated killing of symbiont cell
Species: Sus scrofa
Database: Gene Ontology annotations
Description: The directed killing of a symbiont target cell by a neutrophil. The symbiont is defined as the smaller of the organisms involved in a symbiotic interaction.
Identifier: GO:0070943
Synonyms: neutrophil mediated killing of symbiont cell
Parent terms: is a killing of cells of another organism; is a neutrophil mediated cytotoxicity
Child terms with annotated genes: neutrophil-mediated killing of bacterium (6); neutrophil-mediated killing of fungus (2)
Aspect: biological process
Evidence codes: IEA electronic annotation

Genes annotated directly (2):
- ELANE (elastase, neutrophil expressed): involved in, IEA
- MPO (myeloperoxidase): involved in, IEA

Further genes annotated to more specific terms (4):
DAO, AZU1, F2, PCYOX1L
